Organism: Homo sapiens
Source: HGNC gene groups

Family (3):
- HOOK1 (hook microtubule tethering protein 1)
- HOOK3 (hook microtubule tethering protein 3)
- HOOK2 (hook microtubule tethering protein 2)

Related protein family (3):
CCDC88A, CCDC88B, CCDC88C

Gene group: HOOK domain containing
Identifier: HGNC group 3499
Child terms with annotated genes: HOOK family (3); HOOK related protein family (3)
